Gene list: response to oxygen radical
Species: Homo sapiens
Database: Harmonizome dataset GO Biological Process Annotations 2015
Description: Any process that results in a change in state or activity of a cell or an organism (in terms of movement, secretion, enzyme production, gene expression, etc.) as a result of an oxygen radical stimulus. An oxygen radical is any oxygen species that carries a free electron; examples include hydroxyl radicals and the superoxide anion. (Gene Ontology, GO_0000305)
Link: http://amigo.geneontology.org/amigo/term/GO:0000305
Set type: biological process

Genes (8):
ADPRS ERCC6 PARP1 SOD1 SOD2 TXNRD2 UCP2 UCP3
